# cell survival sexually dimorphic increased

Organism: Caenorhabditis elegans
Source: WormBase phenotype annotations

Animals exhibit a decrease in the rate or extent of programmed cell death and thus an increase in cell survival, as it pertains to a sex-specific feature, compared to control populations.

Genes whose perturbation gives this phenotype (4):
- C33D12.12 (ncRNA): (allele) WBPaper00031298
- ceh-30 (Homeobox protein ceh-30): (allele) WBPaper00031298
- egl-5 (Homeobox protein egl-5): (allele) WBPaper00001105
- sel-10 (F-box/WD repeat-containing protein sel-10): (allele) WBPaper00032114

Identifier: WBPhenotype:0001219
Parent terms: is a cell death sexually dimorphic variant
